uterine muscle
Caenorhabditis elegans, WormBase anatomy annotations

muscle lining of the uterine wall.

Identifier: WBbt:0005342
Parent terms: is a hermaphrodite-specific; is a smooth muscle; part of egg-laying apparatus
Child terms with annotated genes: uterine muscle, type 1 (2); uterine muscle, type 2 (2)

Genes expressed here (70):
- aakb-1 (5'-AMP-activated protein kinase subunit beta-1): WBPaper00044832
- aakg-4 (CBS domain-containing protein): WBPaper00044832
- aat-1 (Large neutral amino acids transporter small subunit 1): WBPaper00060013
- anmt-1 (Nicotinamide N-methyltransferase): WBPaper00006525; WBPaper00038444 | enriched, WBPaper00065841
- ari-1.1 (E3 ubiquitin-protein ligase ari-1.1): WBPaper00027075
- bir-1 (Chromosomal passenger complex protein bir-1): WBPaper00005345
- C41D11.3 (Cysteine/serine-rich nuclear protein N-terminal domain-containing protein): WBPaper00044287
- cdh-4 (Cadherin-4): WBPaper00006525; WBPaper00031584
- ceh-24 (Homeobox protein ceh-24): WBPaper00003015
- ctn-1 (Alpha-catulin): WBPaper00037625
- cwn-1 (Protein Wnt-1): WBPaper00038522 | enriched, WBPaper00065841
- dig-1 (Mesocentin): WBPaper00028377
- dre-1 (F-box domain-containing protein;F-box protein dre-1): WBPaper00029151
- egl-36 (Potassium voltage-gated channel protein egl-36): WBPaper00002849; WBPaper00002851
- egl-5 (Homeobox protein egl-5): WBPaper00003426
- emb-9 (Collagen alpha-1(IV) chain): WBPaper00002813; WBPaper00049314 | enriched, WBPaper00065841
- F41C3.2 (MFS domain-containing protein): WBPaper00005281
- gap-2 (Ras GTPase-activating protein gap-2): WBPaper00003085
- gap-3 (Ras-GAP domain-containing protein;SH2 domain-containing protein): WBPaper00032198
- gei-8 (Nuclear receptor corepressor 1): WBPaper00042128
- goa-1 (Guanine nucleotide-binding protein G(o) subunit alpha): WBPaper00002142
- gsa-1 (Guanine nucleotide-binding protein G(s) subunit alpha): WBPaper00002824
- hlh-2 (Helix-loop-helix protein hlh-2): WBPaper00002826 | enriched, WBPaper00065841
- hlh-8 (Twist-related protein): WBPaper00041419 | enriched, WBPaper00065841
- ifa-4 (Intermediate filament protein ifa-4): WBPaper00054672
- inx-11 (Innexin;Innexin-11): partial, WBPaper00005286
- inx-14 (Innexin-14): WBPaper00034741
- inx-3 (Innexin-3): WBPaper00005835; WBPaper00034741 | enriched, WBPaper00065841
- inx-8 (Innexin-8): WBPaper00034741
- islo-1 (Interactor with SLO-1): WBPaper00035538
- jph-1 (Junctophilin-1): WBPaper00061313
- K12H6.12 (C2H2-type domain-containing protein): WBPaper00029055
- kal-1 (WAP-type 'four-disulfide core): WBPaper00004727
- kcc-2 (K+/Cl-Cotransporter): WBPaper00035082
- kcnl-1 (Calmodulin-binding domain-containing protein): WBPaper00061002
- kin-32 (Inactive tyrosine-protein kinase kin-32): WBPaper00031545
- let-2 (Collagen alpha-2(IV) chain): WBPaper00006525; WBPaper00002813 | enriched, WBPaper00065841
- lsm-6 (U6 snRNA-associated Sm-like protein LSm6): WBPaper00006281
- mls-1 (T-box transcription factor mls-1): WBPaper00005080 | enriched, WBPaper00065841
- nhr-40 (Nuclear hormone receptor family member nhr-40): WBPaper00028428
- nra-4 (Nicotinic receptor-associated protein 4): WBPaper00034730
- numr-1 (PB1 domain-containing protein): WBPaper00036303
- numr-2 (PB1 domain-containing protein): WBPaper00036303
- pat-3 (Integrin beta pat-3): WBPaper00002179
- pat-4 (Integrin-linked protein kinase homolog pat-4): WBPaper00005261
- pat-6 (Paralyzed arrest at two-fold protein 6): WBPaper00005915
- pezo-1 (Piezo-type mechanosensitive ion channel component 1): WBPaper00062438
- plr-1 (putative E3 ubiquitin-protein ligase plr-1): partial, WBPaper00046126
- ppk-1 (PIPK domain-containing protein): WBPaper00029345
- pxn-1 (Peroxidasin homolog pxn-1): WBPaper00046086 | enriched, WBPaper00065841
- rgs-2 (RGS domain-containing protein;Regulator of G-protein signaling rgs-2): WBPaper00004281; WBPaper00044842
- rib-1 (Exostosin-1 homolog): WBPaper00050624
- rsbp-1 (Abi_C domain-containing protein): WBPaper00035489; WBPaper00038444
- sca-1 (Calcium-transporting ATPase): WBPaper00004979
- skp-1 (mammalian SKIP (Ski interacting protein) homolog): WBPaper00005345
- smp-1 (Sema domain-containing protein;Semaphorin-1A): WBPaper00005258
- snf-11 (Transporter): WBPaper00027352 | enriched, WBPaper00065841
- T10B11.6 (Transmembrane protein 53): WBPaper00006525; WBPaper00038444
- tyr-2 (ShKT domain-containing protein): WBPaper00036343
- uig-1 (PH domain-containing protein;Protein vav): WBPaper00026657
- unc-103 (Cyclic nucleotide-binding domain-containing protein;Potassium voltage-gated channel unc-103): WBPaper00024345
- unc-112 (Protein unc-112): WBPaper00004212
- unc-120 (Serum response factor homolog): WBPaper00028867 | enriched, WBPaper00065841
- unc-45 (UNC-45/Cro1/She4 central domain-containing protein): WBPaper00003891
- unc-62 (Homeobox protein unc-62): WBPaper00042262 | enriched, WBPaper00065841
- unc-68 (Ryanodine receptor): WBPaper00003239
- unc-87 (Protein unc-87): WBPaper00002036; WBPaper00046489 | enriched, WBPaper00065841
- unc-9 (Innexin;Innexin unc-9): WBPaper00034741
- unc-94 (Tropomodulin): WBPaper00032351
- yop-1 (Receptor expression-enhancing protein): WBPaper00006525; WBPaper00038444

Genes expressed here: WBPaper00006525 (62):
adah-1, ampd-1, atgl-1, B0272.3, C08B6.8, C10G8.8, cts-1, dct-6, enol-1, erd-2.1, F08G12.1, F33H2.3, F38A1.8, F47B7.2, fath-1, frl-1, grd-14, hmg-11, hpo-11, hum-1, ife-4, isp-1, larp-1, let-418, let-92,
lin-1, lrp-2, mccc-1, myrf-1, nas-22, nhr-20, nstp-4, octr-1, paa-1, pat-2, pnk-4, ptb-1, rpl-34, rpn-5, rps-27, rskn-2, shc-1, slo-2, sma-2, snap-1, srpa-68, sucg-1, swan-2, T22D1.3, T28D6.4,
tceb-3, ttyh-1, unc-6, vig-1, vps-36, vps-37, vps-52, W01A11.1, W08F4.3, Y41D4A.4, Y71F9AL.9, Y73E7A.3

Genes expressed here: WBPaper00006525 | enriched, WBPaper00065841 (6):
- dpf-2 (Dipeptidyl peptidase family member 2)
- mig-6 (Papilin)
- ctsa-1.1 (Serine carboxypeptidase ctsa-1.1)
- ost-1 (Kazal-like domain-containing protein;SPARC)
- nhl-1 (RING finger protein nhl-1;RING-type domain-containing protein)
- tag-243 (Costars domain-containing protein)

Genes expressed here: enriched, WBPaper00065841 (281):
aak-1, acs-16, anmt-2, anr-24, asd-2, asp-4, B0310.1, B0379.1, B0403.3, bed-3, bgal-1, C03A3.1, C03H5.5, C05D9.3, C06G3.3, C07E3.9, C08F1.11, C09D4.2, C14B4.2, C18B2.3, C26C6.4, C28G1.2, C29F5.1, C30G4.4, C32E12.4,
C35A5.6, C38C3.4, C43C3.4, C45E1.5, C46G7.2, C49A1.10, C50E3.6, C53B7.2, C53B7.3, C56G2.4, calm-1, calu-1, cex-1, chhy-1, cht-3, chts-1, clc-3, clec-149, clhm-1, clik-1, col-68, col-90, cor-1, cpg-8, cpg-9,
cpn-3, cpna-1, cpna-2, csq-1, cup-16, D1046.4, D1054.9, D1086.12, D2045.9, D2092.4, dbl-1, dhc-3, dml-1, dnsn-1, dyla-1, E04F6.10, E04F6.9, EGAP1.5, egas-3, egl-15, epi-1, etr-1, F01F1.3, F08F3.10, F09D12.2,
F14F9.5, F15D4.5, F21C10.7, F22E12.1, F25E2.2, F28H1.4, F31D5.7, F33C8.4, F35A5.1, F35B3.7, F35D11.1, F37H8.5, F38A5.22, F38E11.6, F38E9.1, F40A3.6, F40F8.5, F41B4.1, F41G4.7, F41G4.8, F44B9.2, F44G4.6, F46C5.6, F49E2.2, F53A3.1,
F53F1.6, F54D5.24, F54F12.2, F56D6.16, F56D6.17, F58A3.4, F59B2.11, far-1, far-2, far-6, fat-1, fkb-4, fkb-5, flp-10, frm-2, gei-15, glb-13, glb-17, gldi-9, gsnl-1, gsto-3, H12D21.9, heh-1, hlh-10, hsp-12.3,
hum-7, idhg-2, ikb-1, inx-18, K07E8.6, K08C7.6, K08C7.7, K08E7.8, K09A9.6, K11D12.11, ketn-1, lam-1, lam-2, lbp-1, lbp-2, lbp-3, lect-2, let-268, lev-11, lin-12, lin-17, lin-29, lin-39, linc-16, linc-17,
M03D4.4, M05D6.9, mab-3, mfsd-8.2, mig-1, mig-18, mlc-2, mlck-1, mlp-1, moc-5, mup-2, mxt-1, myo-3, nas-39, ncs-3, ncs-7, npr-36, nrf-5, nssp-85, oig-4, pat-9, pcyt-2.2, perm-2, perm-4, pho-14,
phy-2, plag-15, pqn-42, pqn-48, pqn-62, ptr-24, pxn-2, R02E4.2, R03E9.2, R04B3.2, R11G1.7, R13H4.2, R151.1, sdz-21, sel-15, set-18, set-20, set-27, set-30, sgcb-1, sgn-1, sma-6, sod-5, sorb-1, spc-2,
spig-12, spp-10, srg-39, srh-7, srsx-40, stn-2, sto-5, sup-10, sup-18, T01E8.1, T03G11.9, T05A7.13, T05H10.4, T13C2.3, T16A9.3, T24B8.4, T27A10.6, T28A11.17, tag-18, tag-273, tag-275, test-1, timp-1, tmc-2, tmem-24,
tni-1, tnt-2, tsp-8, ttn-1, ttr-36, ttr-6, twk-24, twk-8, unc-105, unc-15, unc-22, unc-27, unc-52, unc-59, unc-60, unc-82, unc-89, unc-93, unc-95, W01C9.1, W03G11.3, W04A8.4, W05F2.4, W06A7.2, Y102E9.5,
Y17D7B.7, Y17D7C.1, Y17D7C.4, Y17D7C.6, Y32F6A.5, Y34B4A.4, Y38F1A.1, Y43F8B.11, Y43F8C.18, Y45F10B.13, Y46G5A.7, Y46G5A.8, Y47D3A.5, Y47G6A.36, Y47H10A.4, Y4C6B.7, Y57G11C.40, Y59C2A.1, Y65A5A.1, Y73F8A.26, Y82E9BR.20, ZC247.2, zig-1, zig-10, zig-7,
zipt-16, ZK1058.9, ZK809.8, ZK856.7, ZK945.8, zmp-4

Further genes annotated to more specific terms (1):
unc-53
